Organism: Homo sapiens
Source: Enrichr library Rummagene transcription factors
Set type: gene sets mined from supplementary tables of open-access papers
Resource: https://rummagene.com/

Genes (44):
- CCR1 (C-C motif chemokine receptor 1)
- CMPK2 (cytidine/uridine monophosphate kinase 2)
- DDX60 (DExD/H-box helicase 60)
- EPSTI1 (epithelial stromal interaction 1)
- HERC6 (HECT and RLD domain containing E3 ubiquitin protein ligase family member 6)
- HESX1 (HESX homeobox 1)
- IFI35 (interferon induced protein 35)
- IFI44 (interferon induced protein 44)
- IFI44L (interferon induced protein 44 like)
- IFIH1 (interferon induced with helicase C domain 1)
- IFIT1 (interferon induced protein with tetratricopeptide repeats 1)
- IFIT1B (interferon induced protein with tetratricopeptide repeats 1B)
- IFIT2 (interferon induced protein with tetratricopeptide repeats 2)
- IFIT3 (interferon induced protein with tetratricopeptide repeats 3)
- IL1RN (interleukin 1 receptor antagonist)
- IRF7 (interferon regulatory factor 7)
- ISG15 (ISG15 ubiquitin like modifier)
- LAMP3 (lysosome associated membrane protein 3)
- LY6E (lymphocyte antigen 6 family member E)
- MX1 (MX dynamin like GTPase 1)
- MX2 (MX dynamin like GTPase 2)
- OAS1 (2'-5'-oligoadenylate synthetase 1)
- OAS2 (2'-5'-oligoadenylate synthetase 2)
- OAS3 (2'-5'-oligoadenylate synthetase 3)
- OASL (2'-5'-oligoadenylate synthetase like)
- PARP9 (poly(ADP-ribose) polymerase family member 9)
- PLSCR1 (phospholipid scramblase 1)
- PNPT1 (polyribonucleotide nucleotidyltransferase 1)
- RIGI (RNA sensor RIG-I)
- RSAD2 (radical S-adenosyl methionine domain containing 2)
- RTP4 (receptor transporter protein 4)
- SAMD9L (sterile alpha motif domain containing 9 like)
- SCO2 (synthesis of cytochrome C oxidase 2)
- SERPING1 (serpin family G member 1)
- SIGLEC1 (sialic acid binding Ig like lectin 1)
- SIGLEC24P (sialic acid binding Ig like lectin 24, pseudogene)
- SIGLECL1 (SIGLEC family like 1)
- SPATS2L (spermatogenesis associated serine rich 2 like)
- TRIM6 (tripartite motif containing 6)
- USP18 (ubiquitin specific peptidase 18)
- USP41P (ubiquitin specific peptidase 41, pseudogene)
- XAF1 (XIAP associated factor 1)
- ZBP1 (Z-DNA binding protein 1)
- ZCCHC2 (zinc finger CCHC-type containing 2)

Gene set: PMC10258330-Table 2.xlsx-Sheet1-BATF2 BATF2
Study: PMC10258330
